Organism: Homo sapiens
Source: BloodGen3 blood transcription modules
Method: co-expression across 16 blood transcriptome conditions

Genes (18):
ALDH6A1, DPP3, FBXO46, GMPPB, ISCA2, LOC732165, MYO18A, NIN, NLK, PIGC, PRKD2, RPP25L, SAR1B, SCAPER, STRIP1, TMCO6, UBE2D2, VPS37D

Module: M15.96
Module aggregate: A6
